Organism: Homo sapiens
Source: Harmonizome
curated annotations of genes with molecular functions

## omega-hydroxyceramide transacylase activity
Genes: PNPLA1

## histone H3R8 methyltransferase activity
Genes: PRMT2

## H4K20me3 modified histone binding
Genes: TTLL12

## androstan-3-alpha,17-beta-diol dehydrogenase activity
Genes: DHRS9, HSD17B6, RDH16, RDH5

## temperature-gated ion channel activity
Catalysis of the transmembrane transfer of an ion by a channel that opens in response to a temperature stimulus (e.g. exposure to a temperature range different than the optimal temperature for that organism). (Gene Ontology, GO_0097603)
Genes: KCNK4, TRPA1

## RNA lariat debranching enzyme activity
Catalysis of the hydrolysis of branched RNA structures that contain vicinal 2'-5'- and 3'-5'-phosphodiester bonds at a branch point nucleotide. (Gene Ontology, GO_0008419)
Genes: DBR1

## thiomorpholine-carboxylate dehydrogenase activity
Catalysis of the reaction: NAD(P)+ + thiomorpholine-3-carboxylate = NAD(P)H + 3,4-dehydro-1,4-thiomorpholine-3-carboxylate. (Gene Ontology, GO_0047127)
Genes: CRYM

## ursodeoxycholate 7-beta-dehydrogenase (NAD+) activity
Genes: HSD17B10

## acetylspermidine deacetylase activity
Genes: HDAC6

## histone H2BS36 kinase activity
Genes: PRKAA1, PRKAA2

## phosphopentomutase activity
Catalysis of the reaction: D-ribose 1-phosphate = D-ribose 5-phosphate. (Gene Ontology, GO_0008973)
Genes: PGM2

## serine-tRNA ligase activity
Catalysis of the reaction: ATP + L-serine + tRNA(Ser) = AMP + diphosphate + L-seryl-tRNA(Ser). (Gene Ontology, GO_0004828)
Genes: SARS1, SARS2

## lactate dehydrogenase activity
Catalysis of the reaction: lactate + NAD+ = H+ + NADH + pyruvate. (Gene Ontology, GO_0004457)
Genes: LDHA, LDHAL6A, LDHAL6B, LDHB, LDHC, LDHD

## taurine transmembrane transporter activity
Catalysis of the transfer of taurine from one side of the membrane to the other. Taurine (2-aminoethanesulfonic acid) is a sulphur-containing amino acid derivative which is important in the metabolism of fats. (Gene Ontology, GO_0005368)
Genes: SLC36A1, SLC6A13, SLC6A6

## (R)-2-hydroxyglutarate dehydrogenase activity
Catalysis of the reaction: (R)-2-hydroxyglutarate + acceptor = 2-oxoglutarate + reduced acceptor. (Gene Ontology, GO_0051990)
Genes: D2HGDH

## galactose:sodium symporter activity
Genes: SLC5A1

## tyrosinase activity
Catalysis of the reaction: L-tyrosine + L-DOPA + O2 = L-DOPA + DOPAquinone + H2O. (Gene Ontology, GO_0004503)
Genes: TYR, TYRP1

## coenzyme A transmembrane transporter activity
Enables the directed movement of coenzyme A across a membrane into, out of or within a cell, or between cells. Coenzyme A, 3'-phosphoadenosine-(5')diphospho(4')pantatheine, is an acyl carrier in many acylation and acyl-transfer reactions in which the intermediate is a thiol ester. (Gene Ontology, GO_0015228)
Genes: SLC25A16, SLC25A17, SLC25A42

## histone octamer slider activity
Genes: RSF1, SMARCA5

## peptidoglycan transmembrane transporter activity
Genes: SLC15A3, SLC15A4

## methylammonium transmembrane transporter activity
Genes: AQP8, RHAG

## inositol hexakisphosphate 2-phosphatase activity
Catalysis of the reaction: myo-inositol hexakisphosphate + H2O = myo-inositol 1,3,4,5,6-pentakisphosphate + phosphate. (Gene Ontology, GO_0052826)
Genes: MINPP1

## 3' overhang single-stranded DNA endodeoxyribonuclease activity
Genes: ERCC1, ERCC4

## phosphate ion uniporter activity
Genes: SLC17A7, UCP2

## oligonucleotidase activity
Genes: PDE12

## large ribosomal subunit rRNA binding
Genes: MRPL11, RPL12, RPL17, RPLP0, RPLP0P6, RPUSD4

## 8-oxo-GDP phosphatase activity
Catalysis of the reaction 8-oxo-GDP + H2O = 8-oxo-GMP + phosphate. (Gene Ontology, GO_0044716)
Genes: NUDT18

## histone succinyltransferase activity
Genes: KAT2A

## methotrexate transmembrane transporter activity
Enables the directed movement of methotrexate, 4-amino-10-methylformic acid, into, out of or within a cell, or between cells. Methotrexate is a folic acid analogue and a potent competitive inhibitor of dihydrofolate reductase. (Gene Ontology, GO_0015350)
Genes: SLC19A1, SLC46A1

## ubiquitin modification-dependent histone binding
Interacting selectively and non-covalently with a histone protein in which a residue has been modified by ubiquitination. Histones are any of a group of water-soluble proteins found in association with the DNA of plant and animal chromosomes. (Gene Ontology, GO_0061649)
Genes: DNAJC2, RNF169, TP53BP1, UIMC1, USP15


Collection: GO Molecular Function Annotations 2023
